Relations of Homo sapiens PSEN2 in MSigDB transcription factor motif sets, through Pathway Commons

PSEN2 has its expression controlled by MYC; MYCN; TCF3.